Disease: hyperargininemia
Species: Xenopus laevis
Database: Alliance of Genome Resources disease annotations
Description: An urea cycle disorder that involves arginase deficiency resulting in elevated levels of plasma arginine.
Identifier: DOID:9278
Synonyms: ARG1 deficiencies; ARG1 deficiency; arginase deficiencies; Arginase Deficiency; arginase deficiency disease; arginase deficiency diseases
Parent terms: is a urea cycle disorder
Evidence codes: IEA electronic annotation

Associated genes (1):
- arg1.L (arginase 1 L homeolog): implicated via orthology, IEA based on ARG1 (Hsa)
